GO term: phospholipase activator activity
Species: Homo sapiens
Database: Gene Ontology annotations
Description: Binds to and increases the activity of a phospholipase, an enzyme that catalyzes of the hydrolysis of a glycerophospholipid.
Identifier: GO:0016004
Parent terms: is a lipase activator activity
Child terms with annotated genes: phospholipase A2 activator activity (2); phospholipase C activator activity (3); phospholipase D activator activity (2)
Aspect: molecular function
Evidence codes: IBA biological aspect of ancestor; IDA direct assay; IEA electronic annotation; IMP mutant phenotype; ISS sequence or structural similarity; NAS non-traceable author statement

Genes annotated directly (13):
- APOC2 (apolipoprotein C2): enables, IDA PMID:10727238; IBA
- ARHGAP6 (Rho GTPase activating protein 6): enables, IDA (part of positive regulation of phospholipase C/protein kinase C signal transduction) PMID:18434237
- BTK (Bruton tyrosine kinase): enables, IDA (has input PLCG2; part of intracellular signal transduction) PMID:11606584
- CCL3 (C-C motif chemokine ligand 3): enables, IDA PMID:10734056
- CCL5 (C-C motif chemokine ligand 5): enables, IDA PMID:10734056
- CCL8 (C-C motif chemokine ligand 8): enables, IDA PMID:10734056
- FYN (FYN proto-oncogene, Src family tyrosine kinase): enables, IDA (has input PLCG2; part of intracellular signal transduction) PMID:11606584
- GM2A (ganglioside GM2 activator): enables, IEA
- GNB1 (G protein subunit beta 1): enables, ISS
- GNGT1 (G protein subunit gamma transducin 1): enables, ISS
- LCK (LCK proto-oncogene, Src family tyrosine kinase): enables, IDA (has input PLCG2; part of intracellular signal transduction) PMID:11606584
- PDPK1 (3-phosphoinositide dependent protein kinase 1): enables, IMP (has input PLCG1; part of intracellular signaling cassette) PMID:22454520
- SRC (SRC proto-oncogene, non-receptor tyrosine kinase): enables, IDA (has input PLCG2; part of intracellular signal transduction) PMID:11606584

Complexes and other annotated entities (1):
- CXCL8-CXCR1 receptor-ligand complex: enables, NAS PMID:37433790

Further genes annotated to more specific terms (7):
- ARF4 (ARF GTPase 4)
- PDGFRA (platelet derived growth factor receptor alpha)
- ARL1 (ARF like GTPase 1)
- CASP3 (caspase 3)
- HRAS (HRas proto-oncogene, GTPase)
- PLAA (phospholipase A2 activating protein)
- PDGFRB (platelet derived growth factor receptor beta)
